Phenotype: Broad nail
Species: Homo sapiens
Database: Human Phenotype Ontology gene annotations
Description: Increased width of nail.
Identifier: HP:0001821
Synonyms: Broad fingernails; Wide fingernails
Parent terms: is a Nail dysplasia

Genes with this phenotype in their diseases (9):
- CLEC7A (C-type lectin domain containing 7A): Chronic mucocutaneous candidiasis (ORPHA:1334, very frequent)
- FHL1 (four and a half LIM domains 1): Uruguay faciocardiomusculoskeletal syndrome (OMIM:300280)
- HPGD (15-hydroxyprostaglandin dehydrogenase): Isolated nail clubbing (ORPHA:217059, frequent)
- IFT43 (intraflagellar transport 43): cranioectodermal dysplasia 3 (OMIM:614099, 2/2)
- IHH (Indian hedgehog signaling molecule): acrocapitofemoral dysplasia (OMIM:607778, 4/4); Acrocapitofemoral dysplasia (ORPHA:63446, frequent)
- IL17F (interleukin 17F): Chronic mucocutaneous candidiasis (ORPHA:1334, very frequent)
- IL17RA (interleukin 17 receptor A): Chronic mucocutaneous candidiasis (ORPHA:1334, very frequent)
- IL17RC (interleukin 17 receptor C): Chronic mucocutaneous candidiasis (ORPHA:1334, very frequent)
- TRAF3IP2 (TRAF3 interacting protein 2): Chronic mucocutaneous candidiasis (ORPHA:1334, very frequent)
